Protein POU5F1-17093407
Mus musculus, Enrichr library ESCAPE

Study: PMID:17093407
Set type: gene sets from embryonic stem cell studies: binding targets, perturbation responses, interactions and screen hits
Resource: http://www.maayanlab.net/ESCAPE/

Genes (11):
- Zfp219 (zinc finger protein 219)
- Arid3b (AT-rich interaction domain 3B)
- Ilf3 (interleukin enhancer binding factor 3)
- Sp1 (trans-acting transcription factor 1)
- Gatad2b (GATA zinc finger domain containing 2B)
- Hdac2 (histone deacetylase 2)
- Cdk1 (cyclin dependent kinase 1)
- Sall4 (spalt like transcription factor 4)
- Dpf2 (double PHD fingers 2)
- Ewsr1 (Ewing sarcoma breakpoint region 1)
- Rybp (RING1 and YY1 binding protein)
